# paranasal sinus disease

Organism: Homo sapiens
Source: Alliance of Genome Resources disease annotations
Evidence codes: IDA direct assay

Diseases affecting or involving the PARANASAL SINUSES and generally manifesting as inflammation, abscesses, cysts, or tumors.

Associated genes (1):
- HBB (hemoglobin subunit beta): implicated, IDA PMID:25728620

Further genes annotated to more specific terms (37):
MUC5B, TP53, PLAU, PLAUR, SOX2, PDGFB, PRDM1, CHIA, GPX3, ANXA1, CFB, CFTR, SCGB3A2, CCL7, ANXA2, CXCL5, CDKN1A, IL13, SFTPA1, SMARCB1, MMP9, SFTPD, NR3C1, LTA, IL1B,
TLR2, CCL4, IL2, FAS, LTC4S, ABCB1, CD274, IRAK4, TLR4, CLU, TLR9, STAT3

Identifier: DOID:1352
Synonyms: disorder of nasal sinus; paranasal sinus diseases
Parent terms: is a nose disease
Child terms with annotated genes: sinusitis (24); Paranasal Sinus Neoplasms (13)
